primary ciliary dyskinesia 9
Homo sapiens, Alliance of Genome Resources disease annotations

A primary ciliary dyskinesia that is characterized by autosomal recessive inheritance with outer dynein arm defect, neonatal respiratory distress, sinusitis, otitis, bronchiectasis, and variable occurence of laterality defects and has material basis in homozygous mutation in the DNAI2 gene on chromosome 17q25.

Identifier: DOID:0110622
Synonyms: CILD9; DNAI2-RELATED CONDITION; primary ciliary dyskinesia 9, with or without situs inversus
Parent terms: is a primary ciliary dyskinesia
Evidence codes: IAGP association of genotype and phenotype

Associated genes (1):
- DNAI2 (dynein axonemal intermediate chain 2): implicated, IAGP
